positive regulation of cytoplasmic translational initiation
Rattus norvegicus, Gene Ontology annotations

Any process that activates or increases the frequency, rate or extent of cytoplasmic translational initiation.

Identifier: GO:1904690
Synonyms: up regulation of cytoplasmic translational initiation; up-regulation of cytoplasmic translational initiation; upregulation of cytoplasmic translational initiation
Parent terms: is a positive regulation of translational initiation; is a regulation of cytoplasmic translational initiation
Regulates: positively regulates cytoplasmic translational initiation
Child terms with annotated genes: positive regulation of cap-dependent translational initiation (3); positive regulation of cap-independent translational initiation (3)
Aspect: biological process
Evidence codes: IBA biological aspect of ancestor; ISO sequence orthology

Genes annotated directly (1):
- Sh3bgrl (SH3 domain binding glutamate rich protein like): involved in, IBA; ISO

Further genes annotated to more specific terms (5):
- Akt2 (AKT serine/threonine kinase 2)
- Mettl3 (methyltransferase 3, N6-adenosine-methyltransferase complex catalytic subunit)
- Nck1 (NCK adaptor protein 1)
- Pkp1 (plakophilin 1)
- Ythdf2 (YTH N6-methyladenosine RNA binding protein F2)
